# chr

Organism: Homo sapiens
Source: Harmonizome dataset GeneRIF Biological Term Annotations
Set type: biological term
Association: gene-biological term associations from literature-supported statements describing functions of genes
Measurement: association by literature curation

Genes (14):
BPIFB2, BPIFB6, BPIFC, CCR4, CDKN1A, DHRS2, FOXM1, H2AJ, KCNIP3, MARK4, MSR1, MUS81, NCAN, PPP1R13L
